GO term: left/right axis specification
Species: Xenopus laevis
Database: Gene Ontology annotations
Description: The establishment, maintenance and elaboration of the left/right axis. The left/right axis is defined by a line that runs orthogonal to both the anterior/posterior and dorsal/ventral axes. Each side is defined from the viewpoint of the organism rather of the observer (as per anatomical axes).
Identifier: GO:0070986
Synonyms: left-right axis specification
Parent terms: is a axis specification; part of left/right pattern formation
Aspect: biological process
Evidence codes: IMP mutant phenotype; ISS sequence or structural similarity

Genes annotated directly (6):
- dand5.S (DAN domain family member 5, BMP antagonist S homeolog): acts upstream of or within, IMP PMID:17239842
- esr1.L (estrogen receptor 1 L homeolog): acts upstream of or within, IMP PMID:24440151
- foxh1.L (forkhead box H1 L homeolog): acts upstream of or within, IMP PMID:24440151
- gdf3.S (growth differentiation factor 3 S homeolog): acts upstream of or within, IMP PMID:17239842
- nodal1.L (nodal homolog 1 L homeolog): acts upstream of or within, IMP PMID:24440151
- setdb2.S (SET domain bifurcated 2 S homeolog): acts upstream of or within, ISS
